Organism: Homo sapiens
Source: DisGeNET, all sources
Class: Neoplastic Process

Score below 0.1, mostly text-mined (10):
- SYP (synaptophysin)
- NKX2-1 (NK2 homeobox 1)
- HTC2 (hypertrichosis 2 (generalized, congenital))
- IDH1 (isocitrate dehydrogenase (NADP(+)) 1)
- MYCN (MYCN proto-oncogene, bHLH transcription factor)
- SST (somatostatin)
- SSTR2 (somatostatin receptor 2)
- SSTR5 (somatostatin receptor 5)
- TTF1 (transcription termination factor 1)
- OLIG2 (oligodendrocyte transcription factor 2)

Disease: Neurocytoma
UMLS: C1622510
